Organism: Homo sapiens
Source: singleCellBase
Tissue: Esophagus

Markers, PMID 33293583 (4):
CD14, CSF1R, FCGR2A, VCAN

Cell type: Myeloid cells, Esophagus
Subtypes: Monocytes/macrophages
Papers: Immune suppressive landscape in the human esophageal squamous cell carcinoma microenvironment
